Organism: Homo sapiens
Source: CellMarker 2.0
Tissue: Blood
Condition: normal

Marker genes (14):
- SELL (selectin L): experiment (PMID 32351704, 34282123)
- CCR7 (C-C motif chemokine receptor 7): experiment (PMID 30885223, 30953609, 32351704, 34282123)
- CD45RO: experiment (PMID 30885223)
- SOCS3 (suppressor of cytokine signaling 3): experiment (PMID 32351704)
- MYC (MYC proto-oncogene, bHLH transcription factor): experiment (PMID 32351704)
- NOSIP (nitric oxide synthase interacting protein): experiment (PMID 32351704)
- CD27 (CD27 molecule): experiment (PMID 30953609, 34282123, 35027754)
- TCF7 (transcription factor 7): experiment (PMID 32351704)
- CD8A (CD8 subunit alpha): experiment (PMID 35027754)
- RCAN3 (regulator of calcineurin 3): experiment (PMID 32351704)
- TSHZ2 (teashirt zinc finger homeobox 2): experiment (PMID 32351704)
- LEF1 (lymphoid enhancer binding factor 1): experiment (PMID 32351704)
- CD3: experiment (PMID 30885223, 30953609, 35027754)
- MAL (mal, T cell differentiation protein (MAL blood group)): experiment (PMID 32351704)

Cell type: Central memory CD8+ T cell, Blood
Cell Ontology: CL:0000907
Papers: Expansion and activation of distinct central memory T lymphocyte subsets in complex regional pain syndrome. Journal of neuroinflammation 2019 (PMID 30885223) | Partial remission and early stages of pediatric type 1 diabetes display immunoregulatory changes. A pilot study. Translational research : the journal of laboratory and clinical medicine 2019 (PMID 30953609) | Single-cell RNA sequencing reveals the heterogeneity of liver-resident immune cells in human. Cell discovery 2020 (PMID 32351704) | Single-cell transcriptome and TCR profiling reveal activated and expanded T cell populations in Parkinson's disease. Cell discovery 2021 (PMID 34282123) | T cell characteristics associated with toxicity to immune checkpoint blockade in patients with melanoma. Nature medicine 2022 (PMID 35027754)
